fatty acyl-CoA reductase 1 upregulation
Homo sapiens, GenCC gene-disease validity submissions

Identifier: MONDO:0100230

Genes (1):
- FAR1 (fatty acyl-CoA reductase 1): moderate (autosomal dominant, ClinGen) PMID:15220348 PMID:24108123; strong (autosomal dominant, PanelApp Australia) PMID:33239752
